TR.pp
Caenorhabditis elegans, Alliance of Genome Resources curated wild-type expression

cell, which is the posterior descendent of TR.p.

Identifier: WBbt:0007016
Parent terms: is a post-embryonic cell

Genes expressed here (2):
- lin-17 (Frizzled-4): (Nematoda Life Stage, in situ reporter) PMID:16631156
- psa-3 (Transcriptional coregulator psa-3): (Nematoda Life Stage, in situ reporter) PMID:16824957
